GO term: NLS-bearing protein import into nucleus
Species: Candida albicans SC5314
Database: Gene Ontology annotations
Description: The directed movement of a protein bearing a nuclear localization signal (NLS) from the cytoplasm into the nucleus, across the nuclear envelope.
Identifier: GO:0006607
Synonyms: NLS-bearing substrate import into cell nucleus; NLS-bearing substrate import into nucleus; NLS-bearing substrate transport from cytoplasm to nucleus; NLS-bearing substrate-nucleus import
Parent terms: is a protein import into nucleus
Aspect: biological process
Evidence codes: IBA biological aspect of ancestor

Genes annotated directly: involved in, IBA (4):
- CAALFM_C403850WA (FG-nucleoporin)
- CAALFM_C500150CA (karyopherin alpha)
- CAALFM_CR02610CA (FG-nucleoporin)
- NUP60 (FG-nucleoporin)
